3-hydroxybutyryl-CoA epimerase activity
Escherichia coli K-12, Gene Ontology annotations

Catalysis of the reaction: (S)-3-hydroxybutanoyl-CoA = (R)-3-hydroxybutanoyl-CoA.

Identifier: GO:0008692
Parent terms: is a racemase and epimerase activity, acting on hydroxy acids and derivatives
Aspect: molecular function
Evidence codes: IDA direct assay; IEA electronic annotation; IMP mutant phenotype

Genes annotated directly (2):
- fadB (multifunctional enoyl-CoA hydratase, 3-hydroxyacyl-CoA epimerase, Delta(3)-cis- Delta(2)-trans-enoyl-CoA isomerase, L-3-hydroxyacyl-CoA dehydrogenase): enables, IDA PMID:8454629; IMP PMID:8454629; IEA
- fadJ (multifunctional 3-hydroxyacyl-CoA dehydrogenase/3-hydroxyacyl-CoA epimerase/enoyl-CoA hydratase FadJ): enables, IEA

Complexes and other annotated entities (2):
- fadBA fatty acid oxidation complex, aerobic conditions: enables, IDA PMID:368024
- fadJI fatty acid oxidation complex, anaerobic conditions: enables, IDA PMID:12270828
